MAP3K7
Homo sapiens, Enrichr library KEA 2015

Set type: substrates of a kinase
Resource: http://amp.pharm.mssm.edu/Enrichr

Genes (9):
- HDAC4 (histone deacetylase 4)
- HDAC5 (histone deacetylase 5)
- HDAC7 (histone deacetylase 7)
- IKBKB (inhibitor of nuclear factor kappa B kinase subunit beta)
- KSR1 (kinase suppressor of ras 1)
- MAP3K7 (mitogen-activated protein kinase kinase kinase 7)
- PRKAA2 (protein kinase AMP-activated catalytic subunit alpha 2)
- PTPN3 (protein tyrosine phosphatase non-receptor type 3)
- SMAD3 (SMAD family member 3)
